GO term: integrin-mediated signaling pathway
Species: Gallus gallus
Database: Gene Ontology annotations
Description: The series of molecular signals initiated by an extracellular ligand binding to an integrin on the surface of a target cell, and ending with the regulation of a downstream cellular process, e.g. transcription.
Identifier: GO:0007229
Synonyms: integrin-mediated signalling pathway
Parent terms: is a cell surface receptor signaling pathway
Aspect: biological process
Evidence codes: IBA biological aspect of ancestor; IEA electronic annotation; ISS sequence or structural similarity

Genes annotated directly (1):
- SYK (spleen associated tyrosine kinase): involved in, ISS

Genes annotated directly: involved in, IBA (13):
- ITGB6 (integrin subunit beta 6)
- ITGBL1 (integrin subunit beta like 1)
- ITGA6 (integrin subunit alpha 6)
- ITGA1 (integrin subunit alpha 1)
- ITGA2B (integrin subunit alpha 2b)
- ZYX (zyxin)
- ITGAD (integrin, alpha D)
- ITGA9 (integrin subunit alpha 9)
- ITGA3 (integrin subunit alpha 3)
- ITGA7 (integrin subunit alpha 7)
- ITGB4 (integrin subunit beta 4)
- ITGA4 (integrin subunit alpha 4)
- ITGA8 (integrin subunit alpha 8)

Genes annotated directly: involved in, IEA (18):
- APOA1 (apolipoprotein AI)
- BCAR1 (BCAR1 scaffold protein, Cas family member)
- CDC42 (cell division cycle 42)
- CDH17 (cadherin 17)
- CUL3 (cullin 3)
- CYR61 (cysteine rich angiogenic inducer 61)
- FERMT1 (fermitin family member 1)
- FERMT2 (fermitin family member 2)
- FERMT3 (FERM domain containing kindlin 3)
- FN1 (fibronectin 1)
- ILK (integrin linked kinase)
- ITGB1BP1 (integrin subunit beta 1 binding protein 1)
- LAMA5 (laminin subunit alpha 5)
- NRP1 (neuropilin 1)
- PTK2B (protein tyrosine kinase 2 beta)
- RCC2 (regulator of chromosome condensation 2)
- SRC (SRC proto-oncogene, non-receptor tyrosine kinase)
- TEC (tec protein tyrosine kinase)

Genes annotated directly: involved in, IBA; IEA (13):
ITGB5, THY1, ITGB2, ITGB1, LOC107049666, ITGAV, ITGA11, A0A8V0ZI40, ITGB3, ITGA2, ABL1, SEMA7A, FGR

Genes annotated directly: involved in, IEA; IBA (4):
- FYB1 (FYN binding protein 1)
- FYB2 (FYN binding protein 2)
- MADCAM1 (mucosal vascular addressin cell adhesion molecule 1)
- PRAM1 (PML-RARA regulated adaptor molecule 1)
